positive regulation of centriole replication
Canis lupus familiaris, Gene Ontology annotations

Any process that activates or increases the frequency, rate or extent of centriole replication.

Identifier: GO:0046601
Synonyms: up regulation of centriole replication; up-regulation of centriole replication; upregulation of centriole replication
Parent terms: is a regulation of centriole replication; is a positive regulation of cytoskeleton organization; is a positive regulation of cell cycle process; is a positive regulation of organelle assembly
Regulates: positively regulates centriole replication
Child terms with annotated genes: positive regulation of centriole elongation (4)
Aspect: biological process
Evidence codes: IEA electronic annotation

Genes annotated directly (3):
- SASS6 (SAS-6 centriolar assembly protein): involved in, IEA
- STIL (STIL centriolar assembly protein): involved in, IEA
- NUP62 (nucleoporin 62): involved in, IEA

Further genes annotated to more specific terms (4):
- CCDC15 (coiled-coil domain containing 15)
- CEP120 (centrosomal protein 120)
- CEP295 (centrosomal protein 295)
- PPP1R35 (protein phosphatase 1 regulatory subunit 35)
